PA(18:0/18:2(9Z,12Z))
Homo sapiens, Harmonizome dataset HMDB Metabolites of Enzymes

Link: http://www.hmdb.ca/metabolites/HMDB07861
Set type: metabolite
Association: protein-metabolite associations by manual literature curation
Measurement: association by literature curation

Genes (60):
ACAP1, ACAP2, AGAP1, AGAP2, AGK, AGPAT1, AGPAT2, AGPAT3, AGPAT4, AGPAT5, ATP10A, ATP10B, ATP10D, ATP11A, ATP11B, ATP11C, ATP8A1, ATP8A2, ATP8B1, ATP8B2, ATP8B3, ATP8B4, ATP9A, CDS1, CDS2,
DDHD1, DDHD2, DGKA, DGKB, DGKD, DGKE, DGKG, DGKH, DGKI, DGKK, DGKQ, DGKZ, GPAT4, GPLD1, LCLAT1, LIPH, LIPI, MOGAT2, NAPEPLD, OSBPL1A, OSBPL2, PDE4D, PLCD3, PLD2, PLPP1,
PLPP2, PLPP3, PLPP4, PLPP5, PLPP6, PLPP7, PLPPR4, PLPPR5, PLTP, RAB11FIP2
